Organism: Homo sapiens
Source: Harmonizome dataset HMDB Metabolites of Enzymes
Set type: metabolite
Association: protein-metabolite associations by manual literature curation
Measurement: association by literature curation

Genes (34):
APOA1 APOA4 APOA5 APOB APOC3 APOE CD36 CEL CES1 CETP CPT1A CPT1B CPT2 DGAT1 DGAT2 LIPA LIPC LIPE LIPF LIPG LPL MGLL MOGAT1 MOGAT2 MOGAT3
MTTP P4HB PLB1 PNLIP PNLIPRP1 PNLIPRP2 PNPLA3 PNPLA4 SLC27A1

Gene list: TG(22:5(7Z,10Z,13Z,16Z,19Z)/22:5(4Z,7Z,10Z,13Z,16Z)/o-18:0)
Link: http://www.hmdb.ca/metabolites/HMDB55872
